Pathway: G(M2)-Gangliosidosis: Variant B, Tay-Sachs Disease
Species: Homo sapiens
Database: SMPDB, Enrichment Map gene sets
Identifier: SMP0000534

Genes (17):
GFPT1, HK1, AMDHD2, GNE, RENBP, CMAS, NPL, GNPNAT1, HEXA, NANS, SLC17A5, PGM3, NANP, UAP1, NAGK, GNPDA1, CHIT1
